Organism: Mus musculus
Source: Gene Ontology annotations
Aspect: biological process
Evidence codes: ISO sequence orthology

Genes annotated directly (1):
- Lyn (Lyn proto-oncogene, Src family tyrosine kinase): involved in, ISO

Further genes annotated to more specific terms (6):
Cxcl12, Cxcr4, Entrep1, Itch, Trem2, Wbp1l

GO term: C-X-C chemokine receptor CXCR4 signaling pathway
The series of molecular signals initiated by a the C-X-C chemokine type 4 receptor on the surface of a cell binding to one of it's physiological ligands, and ending with the regulation of a downstream cellular process, e.g. transcription.
Identifier: GO:0038159
Synonyms: CXCR4 signaling pathway
Parent terms: is a chemokine-mediated signaling pathway
Child terms with annotated genes: CXCL12-activated CXCR4 signaling pathway (6)
